Organism: Rattus norvegicus
Source: Gene Ontology annotations
Aspect: biological process
Evidence codes: IBA biological aspect of ancestor; IEA electronic annotation; ISO sequence orthology; ISS sequence or structural similarity

Genes annotated directly (4):
- Cyb561d2 (cytochrome b561 family, member D2): involved in, ISS; IBA; IEA; ISO
- Cyb561a3 (cytochrome b561 family, member A3): involved in, IBA
- Cybrd1 (cytochrome b reductase 1): involved in, ISS; IBA; IEA; ISO
- Cyb561 (cytochrome b-561): involved in, ISO

GO term: ascorbate homeostasis
Any process involved in the maintenance of an internal steady state of ascorbate at the level of a cell.
Identifier: GO:0140576
Parent terms: is a carbohydrate homeostasis
